# Fanconi anemia complementation group P

Organism: Homo sapiens
Source: GenCC gene-disease validity submissions

Genes (1):
- SLX4 (SLX4 structure-specific endonuclease subunit): definitive (autosomal recessive, ClinGen) PMID:21240275 PMID:21240276; strong (autosomal recessive, Labcorp Genetics (formerly Invitae)) PMID:21240275 PMID:21240277; strong (autosomal recessive, PanelApp Australia) PMID:21240275 PMID:21240277; definitive (autosomal recessive, G2P) PMID:21240275 PMID:21240277

Identifier: MONDO:0013499
